# GO0050905 neuromuscular process

Organism: Rattus norvegicus
Source: miEAA, miRWalk GO mature

microRNAs (1):
rno-miR-132-3p
